Organism: Mus musculus
Source: miEAA, NPInter precursor

microRNAs (1):
mmu-mir-125a

microRNA set: NONMMUG013238
